Phenotype: Facial edema
Species: Homo sapiens
Database: Human Phenotype Ontology gene annotations
Identifier: HP:0000282
Synonyms: Facial oedema; Facial puffiness; Facial swelling; Swelling of the face
Parent terms: is a Edema; is a Abnormality of facial soft tissue
Child terms with annotated genes: Periorbital edema (111)

Genes with this phenotype in their diseases (35):
- ALB (albumin): Congenital analbuminemia (ORPHA:86816, occasional)
- ANAPC1 (anaphase promoting complex subunit 1): Rothmund-Thomson syndrome type 1 (ORPHA:221008, occasional)
- ANGPT1 (angiopoietin 1): angioedema, hereditary, 5 (OMIM:619361)
- DUOX2 (dual oxidase 2): Familial thyroid dyshormonogenesis (ORPHA:95716, occasional)
- DUOXA2 (dual oxidase maturation factor 2): Familial thyroid dyshormonogenesis (ORPHA:95716, occasional)
- EPHB4 (EPH receptor B4): Meige disease (ORPHA:90186, occasional); lymphatic malformation 7 (OMIM:617300)
- F12 (coagulation factor XII): hereditary angioedema type 3 (OMIM:610618)
- FOXE1 (forkhead box E1): Athyreosis (ORPHA:95713, frequent)
- GJC2 (gap junction protein gamma 2): GJC2-related late-onset primary lymphedema (ORPHA:568051, occasional)
- HAVCR2 (hepatitis A virus cellular receptor 2): subcutaneous panniculitis-like T-cell lymphoma (OMIM:618398, very rare)
- HESX1 (HESX homeobox 1): Hypothyroidism due to deficient transcription factors involved in pituitary development or function (ORPHA:226307, frequent)
- HS3ST6 (heparan sulfate-glucosamine 3-sulfotransferase 6): angioedema, hereditary, 8 (OMIM:619367)
- IYD (iodotyrosine deiodinase): Familial thyroid dyshormonogenesis (ORPHA:95716, occasional)
- KNG1 (kininogen 1): angioedema, hereditary, 6 (OMIM:619363, 5/6)
- LHX3 (LIM homeobox 3): Hypothyroidism due to deficient transcription factors involved in pituitary development or function (ORPHA:226307, frequent)
- LHX4 (LIM homeobox 4): Hypothyroidism due to deficient transcription factors involved in pituitary development or function (ORPHA:226307, frequent)
- MYOF (myoferlin): angioedema, hereditary, 7 (OMIM:619366, 3/3)
- NEU1 (neuraminidase 1): sialidosis type 2 (OMIM:256550)
- NKX2-1 (NK2 homeobox 1): Athyreosis (ORPHA:95713, frequent)
- NKX2-5 (NK2 homeobox 5): Athyreosis (ORPHA:95713, frequent)
- PAX8 (paired box 8): Athyreosis (ORPHA:95713, frequent)
- PIEZO1 (piezo type mechanosensitive ion channel component 1 (Er blood group)): lymphatic malformation 6 (OMIM:616843)
- PLG (plasminogen): angioedema, hereditary, 4 (OMIM:619360)
- POU1F1 (POU class 1 homeobox 1): Hypothyroidism due to deficient transcription factors involved in pituitary development or function (ORPHA:226307, frequent)
- PROP1 (PROP paired-like homeobox 1): Hypothyroidism due to deficient transcription factors involved in pituitary development or function (ORPHA:226307, frequent)
- RECQL4 (RecQ like helicase 4): Rothmund-Thomson syndrome type 2 (ORPHA:221016, occasional)
- SERPING1 (serpin family G member 1): Hereditary angioedema type 1 (ORPHA:100050, very frequent)
- SLC26A4 (solute carrier family 26 member 4): Athyreosis (ORPHA:95713, frequent)
- SLC5A5 (solute carrier family 5 member 5): Familial thyroid dyshormonogenesis (ORPHA:95716, occasional)
- SPINK5 (serine peptidase inhibitor Kazal type 5): Netherton syndrome (OMIM:256500, 2/2)
- TG (thyroglobulin): Familial thyroid dyshormonogenesis (ORPHA:95716, occasional)
- TPO (thyroid peroxidase): Familial thyroid dyshormonogenesis (ORPHA:95716, occasional)
- TSHB (thyroid stimulating hormone subunit beta): Isolated thyroid-stimulating hormone deficiency (ORPHA:90674, frequent)
- TSHR (thyroid stimulating hormone receptor): Athyreosis (ORPHA:95713, frequent)
- XPNPEP2 (X-prolyl aminopeptidase 2): Renin-angiotensin-aldosterone system-blocker-induced angioedema (ORPHA:100057, very frequent)

Further genes annotated to more specific terms (107):
ACTB, ACTG1, ACTN4, ADAMTS2, AIP, ANKFY1, ANLN, ANTXR1, APOL1, ARHGAP24, ARHGDIA, AVIL, BAZ1B, BUD23, CACHD1, CAMTA1, CCBE1, CD2AP, CDH11, CLIP2, COL1A1, COL4A3, COL5A1, COL5A2, COQ8B,
CRB2, CTLA4, DAAM2, DHX30, DNAJC30, EFEMP1, EIF4H, ELN, EMP2, FBXO11, FKBP6, FOXG1, FRMD4A, GAPVD1, GNPTAB, GPR101, GSN, GTF2I, GTF2IRD1, GTF2IRD2, HLA-DPA1, HLA-DPB1, IGSF3, INF2, KANK2,
KAT6A, KCTD1, KNSTRN, KPTN, LAMA5, LIMK1, LTBP4, LYN, MAGI2, MED12L, MED16, METTL27, MYD88, MYO1E, NCF1, NPHS1, NPHS2, NUP107, NUP133, NUP160, NUP205, NUP37, NUP85, NUP93, PAX2,
PEX2, PEX5, PIK3CD, PLCE1, PLD4, POMP, POU4F1, PRTN3, PSMB4, PSPH, PTPN22, PTPRO, RBMX, RFC2, RIN2, SHANK3, SLC29A3, SLC35C1, SNX14, SOX18, SPTBN1, STX1A, SUMF1, TBC1D8B, TBL2,
TGFBI, TMEM270, TNFRSF1A, TRPC6, VPS37D, WT1, ZNHIT3
